Compounds and their targets, DGIdb
Organism: Homo sapiens

SRA880: SSTR1 (inhibitor; GuideToPharmacology)
VAPREOTIDE ACETATE: SSTR2 (NCI)
Re-188-P-2045: SSTR2 (TTD)
NENDRATAREOTIDE UZATANSINE: SSTR2 (TTD)
PALTUSOTINE: SSTR2 (agonist; ChEMBL)
ONZIGOLIDE: SSTR2 (agonist; ChEMBL); SSTR5 (agonist; ChEMBL); DRD2 (agonist; ChEMBL)
EDOTREOTIDE: SSTR2 (agonist; GuideToPharmacology)
Y-KE88: SSTR2 (agonist; GuideToPharmacology)
NODAGA-[TYR3]-OCTREOTIDE: SSTR2 (agonist; GuideToPharmacology)
AM3: SSTR2 (agonist; GuideToPharmacology)
EC 5-21: SSTR2 (agonist; GuideToPharmacology)
TYR3-OCTREOTIDE: SSTR2 (agonist; GuideToPharmacology)
[GA-DOTA,TYR3,THR8]OCTREOTIDE: SSTR2 (agonist; GuideToPharmacology)
BIM 23027: SSTR2 (agonist; GuideToPharmacology)
DC 23-60: SSTR2 (agonist; GuideToPharmacology)
DEMOTATE 2: SSTR2 (agonist; GuideToPharmacology)
L-054,522: SSTR2 (agonist; GuideToPharmacology)
GA-DOTA-NOC: SSTR2 (agonist; GuideToPharmacology)
IN-NODAGATOC: SSTR2 (agonist; GuideToPharmacology)
L-363,377: SSTR2 (agonist; GuideToPharmacology)
[125I][TYR3,THR8]OCTREOTIDE: SSTR2 (agonist; GuideToPharmacology)
GA-KE88: SSTR2 (agonist; GuideToPharmacology)
[67GA]NODAGA-[TYR3]OCTREOTIDE: SSTR2 (agonist; GuideToPharmacology)
L-779,976: SSTR2 (agonist; GuideToPharmacology)
SIFA-ASN(ACNH-β-GLC)-TYR3-OCTREOTATE: SSTR2 (agonist; GuideToPharmacology)
MALTOTRIOSE-[125I][TYR3,THR8]OCTREOTIDE: SSTR2 (agonist; GuideToPharmacology)
SIFA-ASN(ACNH-β-GLC)-PEG-TYR3-OCTREOTATE: SSTR2 (agonist; GuideToPharmacology)
NC 4-28B: SSTR2 (agonist; GuideToPharmacology); SSTR1 (agonist; GuideToPharmacology); SSTR3 (agonist; GuideToPharmacology)
NC 8-12: SSTR2 (agonist; GuideToPharmacology); SSTR3 (agonist; GuideToPharmacology)
BIM 23034: SSTR2 (agonist; GuideToPharmacology); SSTR3 (agonist; GuideToPharmacology)
BIM 23197: SSTR2 (agonist; GuideToPharmacology); SSTR3 (agonist; GuideToPharmacology); SSTR5 (agonist; GuideToPharmacology)
L-363,301: SSTR2 (agonist; GuideToPharmacology); SSTR3 (agonist; GuideToPharmacology); SSTR5 (agonist; GuideToPharmacology)
[111IN,90Y]DOTA-TOC: SSTR2 (agonist; GuideToPharmacology); SSTR3 (agonist; GuideToPharmacology); SSTR5 (agonist; GuideToPharmacology)
SEGLITIDE: SSTR2 (agonist; GuideToPharmacology); SSTR3 (agonist; GuideToPharmacology); SSTR5 (agonist; GuideToPharmacology)
[111IN]DOTA-NOC-ATE: SSTR2 (agonist; GuideToPharmacology); SSTR3 (agonist; GuideToPharmacology); SSTR5 (agonist; GuideToPharmacology)
[111IN,90Y]DOTA-OC: SSTR2 (agonist; GuideToPharmacology); SSTR3 (agonist; GuideToPharmacology); SSTR5 (agonist; GuideToPharmacology)
BIM 23023: SSTR2 (agonist; GuideToPharmacology); SSTR3 (agonist; GuideToPharmacology); SSTR5 (agonist; GuideToPharmacology)
[125I]TYR3 SMS 201-995: SSTR2 (agonist; GuideToPharmacology); SSTR5 (agonist; GuideToPharmacology)
[111IN]DOTA-NOC: SSTR2 (agonist; GuideToPharmacology); SSTR5 (agonist; GuideToPharmacology); SSTR3 (agonist; GuideToPharmacology)
DOTA-BASS: SSTR2 (inhibitor; GuideToPharmacology)
